Organism: Homo sapiens
Source: miEAA, miRTarBase mature

microRNAs (10):
- hsa-miR-513b-5p
- hsa-miR-1224-3p
- hsa-miR-4457
- hsa-miR-1260a
- hsa-miR-6749-3p
- hsa-miR-5697
- hsa-miR-532-3p
- hsa-miR-562
- hsa-miR-125b-2-3p
- hsa-miR-1260b

microRNA set: CCDC152
